GO term: response to methylamine
Species: Homo sapiens
Database: Gene Ontology annotations
Description: Any process that results in a change in state or activity of a cell or an organism (in terms of movement, secretion, enzyme production, gene expression, etc.) as a result of a methylamine stimulus.
Identifier: GO:0036255
Parent terms: is a response to amine
Aspect: biological process
Evidence codes: ISS sequence or structural similarity

Genes annotated directly (1):
- GLDC (glycine decarboxylase): involved in, ISS
